Relations of Homo sapiens TXNDC16 in curated interaction databases, through Pathway Commons

TXNDC16 interacts with ACAP3 (BioGRID) [PMID 33961781]; ACOX1 (BioGRID) [PMID 33961781]; ATP5PB (IntAct/BioGRID) [PMID 22119785]; BAGE2 (BioGRID) [PMID 33961781]; C1QTNF7 (BioGRID) [PMID 33961781]; C1orf54 (BioGRID) [PMID 33961781]; CALR3 (IntAct/BioGRID) [PMID 28514442, 34079125]; CCL3 (BioGRID) [PMID 33961781]; CEACAM8 (BioGRID) [PMID 33961781]; CRTAC1 (BioGRID) [PMID 33961781]; DHFR2 (BioGRID) [PMID 33961781]; DLD (IntAct/BioGRID) [PMID 30021884]; DNASE2B (IntAct/BioGRID) [PMID 28514442]; ENO1 (IntAct/BioGRID) [PMID 22119785]; EPHA10 (IntAct/BioGRID) [PMID 35384245]; EPPIN-WFDC6 (BioGRID) [PMID 33961781]; EXOSC4 (IntAct/BioGRID) [PMID 26496610]; FLNA (IntAct/BioGRID) [PMID 22119785]; FOXRED2 (IntAct/BioGRID) [PMID 22119785, 28514442, 33961781]; GGH (IntAct/BioGRID) [PMID 26186194, 28514442]; GPIHBP1 (BioGRID) [PMID 33961781]; HAL (BioGRID) [PMID 33961781]; HNRNPA2B1 (IntAct/BioGRID) [PMID 22119785]; HNRNPU (IntAct/BioGRID) [PMID 22119785]; HSCB (IntAct/BioGRID) [PMID 28380382].
TXNDC16 interacts with HYOU1 (BioGRID) [PMID 33961781]; INSL5 (IntAct/BioGRID) [PMID 28514442]; ITGA5 (BioGRID) [PMID 33961781]; LRRC59 (BioGRID) [PMID 34079125]; LY6H (BioGRID) [PMID 33961781]; LYZL2 (IntAct/BioGRID) [PMID 28514442, 33961781]; MARCKS (IntAct/BioGRID) [PMID 22119785]; MCM2 (IntAct/BioGRID) [PMID 22119785]; MYC (BioGRID) [PMID 35013218]; OS9 (IntAct/BioGRID) [PMID 28514442, 33961781]; PDGFA (BioGRID) [PMID 33961781]; PDGFRA (BioGRID) [PMID 33961781]; PDIA4 (BioGRID) [PMID 34079125]; PLAUR (IntAct/BioGRID) [PMID 28514442]; PLD6 (BioGRID) [PMID 35007762]; POGLUT1 (BioGRID) [PMID 33961781]; PPIB (IntAct/BioGRID) [PMID 22119785]; PPP1CA (BioGRID) [PMID 29669786]; PRG3 (IntAct/BioGRID) [PMID 28514442, 33961781]; PTPRO (BioGRID) [PMID 28675297]; RPL35 (IntAct/BioGRID) [PMID 22119785]; SCGB1D1 (IntAct/BioGRID) [PMID 28514442, 33961781]; SCGB1D4 (IntAct/BioGRID) [PMID 28514442]; SCGB2A2 (BioGRID) [PMID 33961781]; SEC61B (BioGRID) [PMID 34079125].
TXNDC16 interacts with SEMG1 (BioGRID) [PMID 33961781]; SEMG2 (BioGRID) [PMID 33961781]; SUSD4 (IntAct/BioGRID) [PMID 28514442]; SYNE3 (BioGRID) [PMID 34079125]; TAFA2 (BioGRID) [PMID 33961781]; TAFAZZIN (IntAct/BioGRID) [PMID 26186194, 28514442, 33961781]; TAGLN2 (IntAct/BioGRID) [PMID 22119785]; TCTN1 (IntAct/BioGRID) [PMID 26638075]; TGOLN2 (BioGRID) [PMID 35696571]; TNFAIP6 (BioGRID) [PMID 33961781]; VAPA (BioGRID) [PMID 34079125]; VDAC2 (IntAct) [PMID 22119785]; WFDC6 (BioGRID) [PMID 33961781].